# muscle cell of abdominal 4 lateral transverse muscle 2

Organism: Drosophila melanogaster
Source: FlyBase phenotype annotations (phenotypic class, or the anatomical structure affected)

Any muscle cell (FBbt:00005074) that is part of some abdominal 4 lateral transverse muscle 2 (FBbt:00058622).

Genes whose perturbation gives this phenotype (4):
- ap (apterous): ap<hs.PB> PMID:1524829; ap<P44> PMID:1524829
- Dr (Drop): Dr<Δ68> PMID:9486795
- drl (derailed): drl<R343> PMID:8787750; drl<R300> PMID:8787750
- insc (inscuteable): insc<P8> PMID:7615665

Identifier: FBbt:00000812
Synonyms: A4 LT2 cell
Parent terms: is a muscle cell of A1-7 lateral transverse muscle 2; is a abdominal 4 lateral transverse muscle cell; part of abdominal 4 lateral transverse muscle 2
